# autosomal recessive distal hereditary motor neuronopathy 8

Organism: Homo sapiens
Source: Rat Genome Database disease ontology annotations
Evidence codes: IAGP association of genotype and phenotype

An autosomal recessive distal hereditary motor neuronopathy characterized by onset of distal muscle weakness mainly affecting the lower limbs and resulting in difficulty walking and that has material basis in homozygous or compound heterozygous mutation in the SORD gene on chromosome 15q21.

Genes annotated directly (1):
- SORD (sorbitol dehydrogenase): IAGP from ClinVar; IAGP from OMIM; IAGP from ClinVar PMID:25741868; 1 more

Identifier: DOID:0081427
Synonyms: distal hereditary motor neuropathy, autosomal recessive 8; HMNR8; sorbitol dehydrogenase deficiency; sorbitol dehydrogenase deficiency with peripheral neuropathy; SORDD
Parent terms: is a autosomal recessive distal hereditary motor neuronopathy; is a Inherited Peripheral Neuropathy
